regulation protein catabolic process at postsynapse
Mus musculus, Gene Ontology annotations

Any process that modulates the frequency, rate or extent of the chemical reactions and pathways resulting in the breakdown of a protein at the postsynapse.

Identifier: GO:0140252
Parent terms: is a regulation protein catabolic process at synapse
Aspect: biological process
Evidence codes: EXP inferred from experiment; IDA direct assay; IEP expression pattern; IMP mutant phenotype; ISO sequence orthology

Genes annotated directly (6):
- Egln1 (egl-9 family hypoxia-inducible factor 1): involved in, IDA (occurs in glutamatergic synapse; occurs in hippocampal formation) PMID:26972007; IEP (occurs in glutamatergic synapse; occurs in hippocampal formation) PMID:26972007; IMP (occurs in glutamatergic synapse; occurs in hippocampal formation) PMID:26972007
- Vhl (von Hippel-Lindau tumor suppressor): involved in, IDA (occurs in glutamatergic synapse; occurs in hippocampal formation) PMID:26972007; IEP (occurs in glutamatergic synapse; occurs in hippocampal formation) PMID:26972007; IMP (occurs in glutamatergic synapse; occurs in hippocampal formation) PMID:26972007
- Nedd4l (neural precursor cell expressed, developmentally down-regulated gene 4-like): involved in, IDA (occurs in glutamatergic synapse; occurs in cerebral cortex) PMID:28212375; IEP (occurs in glutamatergic synapse; occurs in cerebral cortex) PMID:28212375; IMP (occurs in glutamatergic synapse; occurs in cerebral cortex) PMID:28212375
- Cul3 (cullin 3): involved in, IDA (occurs in glutamatergic synapse; occurs in hippocampal formation) PMID:17062563; IEP (occurs in glutamatergic synapse; occurs in hippocampal formation) PMID:17062563; IMP (occurs in glutamatergic synapse; occurs in hippocampal formation) PMID:17062563
- Pin1 (peptidyl-prolyl cis/trans isomerase, NIMA-interacting 1): involved in, EXP (occurs in glutamatergic synapse; occurs in cerebral cortex) PMID:28458925; IDA (occurs in glutamatergic synapse; occurs in cerebral cortex) PMID:28458925; IEP (occurs in glutamatergic synapse; occurs in cerebral cortex) PMID:28458925; IMP (occurs in glutamatergic synapse; occurs in cerebral cortex) PMID:28458925
- Cblb (Cbl proto-oncogene b): involved in, IDA (occurs in glutamatergic synapse; occurs in spinal cord) PMID:32606037

Genes annotated directly: involved in, ISO (7):
Plk2 Traf6 Nedd4 Klhl17 Trim3 Mib2 Ube2n
